# Monocyte-derived macrophage, Liver

Organism: Mus musculus
Source: CellMarker 2.0
Tissue: Liver
Condition: normal

Marker genes (8):
- Adgre1 (adhesion G protein-coupled receptor E1): reported as F4/80; review (PMID 31803196)
- Clec4f (C-type lectin domain family 4, member f): review (PMID 31803196)
- Cx3cr1 (C-X3-C motif chemokine receptor 1): review (PMID 31803196)
- MHCII: review (PMID 31803196)
- Itgam (integrin alpha M): review (PMID 31803196)
- Fcgr1 (Fc receptor, IgG, high affinity I): reported as CD64; review (PMID 31803196)
- Timd4 (T cell immunoglobulin and mucin domain containing 4): reported as Tim4; review (PMID 31803196)
- Ly6c1 (lymphocyte antigen 6 family member C1): review (PMID 31803196)

Papers: Understanding the Heterogeneity of Resident Liver Macrophages. Frontiers in immunology 2019 (PMID 31803196)
